# Ndrg1

Organism: Mus musculus
Source: miEAA, miRTarBase mature

microRNAs (5):
- mmu-miR-181b-5p
- mmu-miR-210-3p
- mmu-miR-3074-5p
- mmu-miR-3473c
- mmu-miR-691
